Gene list: Recurrent Pharyngitis
Species: Homo sapiens
Database: Harmonizome dataset DisGeNET Gene-Phenotype Associations
Description: An increased susceptibility to pharyngitis as manifested by a history of recurrent pharyngitis. (Human Phenotype Ontology, HP_0100776)
Link: https://www.disgenet.org/browser/0/1/0/C0747556
Set type: phenotype
Association: gene-phenotype associations curated from genetic association studies
Measurement: genetic association by data aggregation from genome-wide association and other genetic association studies

Genes (7):
- SLC29A3 (solute carrier family 29 member 3)
- PTPN22 (protein tyrosine phosphatase non-receptor type 22)
- TNFRSF1A (TNF receptor superfamily member 1A)
- NFKB2 (nuclear factor kappa B subunit 2)
- PLG (plasminogen)
- XIAP (X-linked inhibitor of apoptosis)
- SH2D1A (SH2 domain containing 1A)
